GO term: tRNA (guanine(37)-N1)-methyltransferase activity
Species: Saccharomyces cerevisiae S288C
Database: Gene Ontology annotations
Description: Catalysis of the reaction: S-adenosyl-L-methionine + guanine(37) in tRNA = N(1)-methylguanine(37) in tRNA + S-adenosyl-L-homocysteine.
Identifier: GO:0052906
Synonyms: tRNA (guanine(37)-N(1))-methyltransferase activity; tRNA (guanosine(37)-N(1))-methyltransferase activity; tRNA (guanosine(37)-N1-)-methyltransferase activity
Parent terms: is a tRNA (guanine) methyltransferase activity
Aspect: molecular function
Evidence codes: IDA direct assay; IEA electronic annotation; IMP mutant phenotype; TAS traceable author statement

Genes annotated directly (1):
- TRM5 (tRNA (guanine) methyltransferase): enables, IMP PMID:11226173; IDA PMID:17652090; TAS; IEA
